Compound: Aminonucleoside
Species: Homo sapiens
Database: DSigDB
Evidence: text mining of abstracts

Genes named with it (7):
- CASP3 (caspase 3): PMID 24747598, 24333414, 20407477, 21451433, 24642777, 21289056
- DES (desmin): PMID 20591637, 21952051, 23128049, 21451433, 21565943
- POTEF (POTE ankyrin domain family member F): PMID 23615266, 21952051, 20071462, 23133483, 22456060
- SYNPO (synaptopodin): PMID 21632959, 21632959, 21451433, 24042022, 22456060, 21565943
- NPHS1 (NPHS1 adhesion molecule, nephrin): PMID 23615266, 19955829, 21862459, 21881001, 24349133, 20071462
- ALB (albumin): PMID 21267698, 21775482, 20826746, 20826746, 21849973, 21613416
- NPHS2 (NPHS2 stomatin family member, podocin): PMID 21632959, 21632959, 20649959, 22545060, 23128049, 19812538
